Transcription factor: CREB5 (cAMP responsive element binding protein 5)
Species: Homo sapiens
Database: ChEA3 tissue library, hematopoietic
Content: genes co-expressed with the factor in samples of this tissue

Co-expressed genes (300):
LRRK2 F5 TNFRSF10C GOLGA5P1 CR1 LILRA6 ADGRE3 FPR1 FAM157A AQP9 FPR2 FCGR3B NCF2 MGAM VNN2 SPATA20P1 AC073135.8 CICP6 DYSF NCF1 LIPN NAMPT TLR8 LILRB3 RP11-206L10.2
MGAM2 FLT1P1 SIRPD KRT23 CXCR2 FYB1 CXCR1 RP11-668G10.2 SERPINA1 RP11-206L10.17 PILRA GLT1D1 MTND5P32 RP11-925D8.3 MNDA CCR1 ALPL OR52K1 RP4-576H24.4 NLRP12 OR52K3P AC069368.3 ANKRD34B SIRPB1 FAM106DP
NCF1B C5AR1 MEFV LILRA5 EVI2B BEST1 C17orf107 IL1R2 CYP4F10P RP11-403P17.5 NECAB2 RTEL1P1 P2RY13 CTSS RNF149 TYROBP HMGN1P32 MTCYBP23 FCGR1BP RP11-321E2.5 CMTM2 IFITM2 AC084290.2 BCL2A1 CLEC4E
CEACAM3 ACSL1 TLR2 SEPTIN14P8 LRRC4 AL365273.1 MCEMP1 SLC8A1 WDFY3 SIGLEC14 CLEC4D NAMPTP1 RP11-848G14.5 CDA MEGF9 RP11-44F14.1 AC018755.18 RP4-576H24.2 PI3 CCR3 NCF1C OR4F8P CCIN NBPF19 ITGAX
PTPRJ BCL6 TSHZ3 HMGN1P3 OR7E140P CYBB CD55 LELP1 S100A8 CASP5 VNN3P AP1S2 TNFAIP6 SIGLEC9 GCA APOBEC3A IGSF6 CA4 IGF2R SPATA31A5 TRAV20 JAML RP1-229K20.9 TGM3 GPR84
PADI2 MYO1F CRISPLD2 ARHGAP26 IPCEF1 BST1 TLR4 HSPE1P18 RP11-274B21.2 FCGR1CP TMSB4XP6 SLC11A1 SYNE2 CLEC4A ORM1 CD300E AC008984.7 FFAR2 IQGAP1 FCN1 AOC2 OR7E19P AC017028.1 CYP4F3 S100A11
RBP7 SUMO1P1 RP1-229K20.5 SSH2 CLEC6A CARD16 IL17RA LILRB2 NLRC4 NHS PLBD1 STEAP4 TNFAIP2 GU182352.4 WAS FCER1G TLR6 RBM47 C3AR1 ITM2B MMP25 OR52W1 VCAN NFKBIA POU5F1P3
RASSF3 RP11-428G5.6 FGL2 DRC1 BTNL8 SLC7A7 PTPRC TUBBP11 IFNGR2 LLPAC-136A2.1 CAMK1G AC010492.5 SGK1 ARRB2 TREM1 NLRP9P1 RP11-47G11.2 GIMAP4 MTND3P12 CICP4 OGFRL1 LILRA3 FGR LILRA1 ECE1
ORM2 SPATA1 KCTD12 ITGB1BP2 OR52K2 BMX MPEG1 SLC15A3 OR10V2P C5AR2 NOD2 TBC1D3P3 RP11-114M5.1 SMPDL3A SIRPB2 NFAM1 CNTNAP3 ZNF534 TRIOBP RP11-678G14.6 IFNGR1 KCNJ15 OR4F3 LST1 TET2
OR10C1 AC013264.1 PES1P2 PCDH11Y MAK AOAH DAQB-331I12.15 CH17-296N19.1 ABC7-481722F1.1 NHSL2 RP11-272L13.4 RP1-37E16.12 RPS12P24 SLCO4C1 SYNE1 CSF2RBP1 FCAR RP11-398A8.2 MAGI2 SLC24A4 LRG1 PELI1 PADI4 GBP2 FGD4
ENTPD1 MXD1 CTAGE6 ABRA CCPG1 ALOX5AP ITGAM VIPR1 DPYD NBPF9 CSF3R ITIH4 TMEM154 FAM106C S1PR3 MAP3K1 MTCO2P1 S100A9 NBPF14 IRF5P1 MUC5B ARAP3 TMEM71 QPCT SGTB
RP11-34P13.16 S100A12 SOD2 PRAMEF2 CBX1P4 KCNJ1 A3GALT2 KDM6B TSPAN16 RP11-1396O13.14 CD14 OR6X1 GASK1B GPR65 PDZD7 IL13RA1 NAIP KIAA0513 YRDCP3 AL138479.3 RP11-362B23.1 ACCSL RP11-79C6.1 RNF19B RP11-745H7.1
